YheO iModulon
Escherichia coli K-12 MG1655, iModulonDB, dataset precise815

Category: Unknown
Method: independent component analysis of an RNA expression compendium
Expression variance explained: 0.08%

Member genes:
- xisR (b1346): Rac prophage; excisionase [Function unknown]
- hslJ (b1379): lipoprotein implicated in Novobiocin resistance [Post-translational modification, protein turnover,and chaperones]
- ldhA (b1380): D-lactate dehydrogenase [Energy production and conversion]
- ydfK (b1544): Qin prophage; cold shock protein YdfK [Transcription]
- yniD (b4535): uncharacterized protein YniD
- mqo (b2210): malate:quinone oxidoreductase [Energy production and conversion]
- tusC (b3344): sulfurtransferase complex subunit TusC [Translation, ribosomal structure and biogenesis]
- tusD (b3345): sulfurtransferase complex subunit TusD [Translation, ribosomal structure and biogenesis]
- yheO (b3346): putative DNA-binding transcriptional regulator YheO [Function unknown]
- tnaA (b3708): tryptophanase [Amino acid transport and metabolism]
- tnaB (b3709): tryptophan:H(+) symporter TnaB [Amino acid transport and metabolism]
